RQC-trigger complex
Macaca mulatta, Gene Ontology annotations

A ribosome disassembly complex which dissociates stalled ribsome subunits as part of the ribosome quality control pathway. RQT complex is composed of a RNA helicase-family protein yeast Rqt2 (human ASCC3), a ubiquitin-binding protein yeast Rqt3, (human ASCC2), and Rqt4 (human TRIP4). The human complex has an additional component protein ASCC1 and can act as a transcriptional coactivator by interacting with transcription factors such as NF-kappa B.

Identifier: GO:0180022
Synonyms: activating signal cointegrator 1 complex; ASC-1 complex; RQT complex
Parent terms: is a protein-containing complex
Aspect: cellular component
Evidence codes: IBA biological aspect of ancestor; IEA electronic annotation

Genes annotated directly (3):
- ASCC3 (activating signal cointegrator 1 complex subunit 3): part of, IEA
- TRIP4 (thyroid hormone receptor interactor 4): part of, IEA; IBA
- ASCC2 (activating signal cointegrator 1 complex subunit 2): part of, IEA
